Organism: Danio rerio
Source: ZFIN single-gene phenotypes, by affected structure or process
Aspect: biological process

Genes whose perturbation gives this phenotype (1):
- myh11a: (process quality) myh11a<m498/m498>; p151Tg; p309Tg ZDB-PUB-120927-26

Phenotype: regulation of smooth muscle contraction
Any process that modulates the frequency, rate or extent of smooth muscle contraction.
Identifier: GO:0006940
Parent terms: is a regulation of muscle contraction
Regulates: regulates smooth muscle contraction
